Gene list: Simpson-Golabi-Behmel syndrome
Species: Homo sapiens
Database: Enrichr library Rare Diseases GeneRIF ARCHS4 Predictions
Set type: genes associated with a disease
Resource: https://www.ncbi.nlm.nih.gov/gene/about-generif

Genes (199):
ACACB, ACO1, ACOX1, ACSL1, ACSL4, ACSS2, ACSS3, ADH1B, ADIPOQ, ADIPOR2, ADIRF, AGPAT2, AHNAK, AIFM2, ALDH1L1, ALDH2, ALDH4A1, ANGPTL2, ANO6, ANXA5, AOC3, APOL6, AQP7, ARHGAP31, ASPH,
ATP13A3, ATP2B4, BACH1, BOK, BPNT2, BTNL9, C14orf180, C1QTNF1, C1S, CAST, CAV1, CAV2, CCDC80, CCL14, CD300LG, CD36, CDKN2B, CEBPA, CEMIP2, CFD, CHRDL1, CIDEA, CIDEC, CLIC4, CLMP,
COBLL1, COL15A1, CPD, CRTAP, CYB5R3, CYBRD1, DDR2, DEFB132, DENND5A, DGAT2, DPT, ECM2, EGFL6, EHD2, ELOVL5, EMP1, EPAS1, EPS8, FABP4, FBLN2, FERMT2, FHL1, FKBP9, FMOD, FNDC3B,
FOSL2, FP325317.1, FSTL1, FZD4, G0S2, GASK1B, GBE1, GHR, GNG12, GNS, GPAM, GPD1, GPIHBP1, GSN, GYG2, H6PD, HIPK3, HK2, HNMT, HTRA1, HTRA3, IGF2R, IL13RA1, IL1R1, IL6ST,
ITGA7, ITGAV, ITGB1, ITIH5, KCNIP2, KIF13A, LAMA4, LAMB1, LAMB2, LAMC1, LATS2, LEP, LGALS12, LIMA1, LIPE, LPL, LRP1, LVRN, MAOA, MCAM, MDFIC, ME1, MGLL, MGST1, MME,
MRAP, MRAS, MTARC1, MYO1C, NEK7, NID1, NOTCH2, NPR1, PALM2AKAP2, PALMD, PARVA, PC, PCK1, PCNX1, PCOLCE2, PDE3B, PFKFB3, PICALM, PLAC9, PLIN1, PLIN4, PNPLA2, PPP1R1A, PRXL2A, PTPRM,
PXDC1, PYGL, RARRES2, RBMS1, RDH5, RETSAT, RHOQ, RP5-1052I5.2, RRAS, SAA1, SASH1, SCD, SELENOP, SEMA3G, SERPINF1, SH3D19, SH3GLB1, SIK2, SLC12A4, SLC7A10, SLIT3, SNX18, SNX33, SNX9, SOD2,
SORBS1, SPARC, SPSB1, SPTBN1, STBD1, STOM, TBC1D2B, TGFBR2, THRSP, TIMP4, TJP2, TLN1, TLR4, TM9SF3, TMBIM1, TMED5, TMEM37, TNMD, TNS1, TNS2, TRARG1, TRIP12, TSKU, UTRN
